macrocytic anemia
Homo sapiens, Harmonizome dataset HPO Gene-Disease Associations

Link: http://compbio.charite.de/hpoweb/showterm?id=HP:0001972
Set type: phenotype
Association: gene-phenotype associations by mapping disease genes to disease phenotypes
Measurement: association by data aggregation

Genes (37):
- SLC46A1 (solute carrier family 46 member 1)
- TCN2 (transcobalamin 2)
- MMADHC (metabolism of cobalamin associated D)
- RPL11 (ribosomal protein L11)
- RPL26 (ribosomal protein L26)
- RPS26 (ribosomal protein S26)
- GATA1 (GATA binding protein 1)
- LMBRD1 (LMBR1 domain containing 1)
- RPS10 (ribosomal protein S10)
- SBDS (SBDS ribosome maturation factor)
- WFS1 (wolframin ER transmembrane glycoprotein)
- RPS14 (ribosomal protein S14)
- ANKRD11 (ankyrin repeat domain 11)
- FTCD (formimidoyltransferase cyclodeaminase)
- RPL5 (ribosomal protein L5)
- RPS19 (ribosomal protein S19)
- RPS29 (ribosomal protein S29)
- MTR (5-methyltetrahydrofolate-homocysteine methyltransferase)
- RPS24 (ribosomal protein S24)
- DHFR (dihydrofolate reductase)
- SLC19A2 (solute carrier family 19 member 2)
- MMACHC (metabolism of cobalamin associated C)
- CUBN (cubilin)
- RPL15 (ribosomal protein L15)
- SFXN4 (sideroflexin 4)
- RPS7 (ribosomal protein S7)
- PHGDH (phosphoglycerate dehydrogenase)
- MTRR (5-methyltetrahydrofolate-homocysteine methyltransferase reductase)
- CBLIF (cobalamin binding intrinsic factor)
- RPS17 (ribosomal protein S17)
- AMN (amnion associated transmembrane protein)
- RMRP (RNA component of mitochondrial RNA processing endoribonuclease)
- RPL35A (ribosomal protein L35a)
- UMPS (uridine monophosphate synthetase)
- CDAN1 (codanin 1)
- HPRT1 (hypoxanthine phosphoribosyltransferase 1)
- ALAS2 (5'-aminolevulinate synthase 2)
